Gene list: EKVX
Species: Homo sapiens
Database: Harmonizome dataset DepMap CRISPR Gene Dependency
Description: cell line derived from Non-Small Cell Lung Carcinoma Tumour (Cell Model Passports, SIDM00119)
Link: https://depmap.org/portal/cell_line/ACH-000706
Set type: cell line
Association: gene-cell line associations by sensitivity of cell line to gene knockdown
Measurement: relative cell proliferation

Genes (258):
PTDSS2, SHISA3, NR4A1, SELENOI, SOAT1, ATPAF1, MIGA2, PIGN, FLVCR1, VSTM4, DNAJC15, KLK8, ALG3, CDC50A, DYNLT4, PPTC7, VPS13C, ZNF280B, FOSL2, DND1, SLC6A11, ARVCF, C10orf53, BSND, ARHGEF1,
FOXE3, FSTL5, RGL3, AP1G1, TMEM63C, TCF23, GPD1L, OR6Y1, CISD1, NCMAP, COQ8B, PPFIBP1, PPP1R1A, PRELP, SMARCA2, MFN1, TMEM100, CFHR3, CYP2F1, ORAI2, SLC5A11, HUNK, TUBA8, CLUH, TXNDC11,
KLHL40, PCYT2, PIGP, ARSG, OR8J1, PIGU, MST1R, OTOF, CFAP44, CETN1, GNPTAB, AP1M1, CDCP2, CLPP, SLC22A13, ACSM2B, PROM2, GPR101, ZNF326, PSAP, COMT, ZBTB21, EPHX4, PAIP2B, TMEM11,
AK8, ZNF157, IFIT1B, DPM1, C16orf96, KLF3, RASGRF1, CHD2, OSM, ZNF445, MPHOSPH6, SSR3, AGBL1, TSPAN7, FEZF2, GNPTG, F11R, ST7, TDP2, HNF1B, TMEM61, NR0B1, RER1, PYY, RASD2,
H2BC14, CAMK2N1, KRTDAP, SUGP2, SLC35A1, FOXA1, UQCC1, MAP3K3, CLDN3, MPI, MT1M, ATP2B1, SLC2A14, DENND5B, MTFR1, RILPL1, FAM171A2, DUSP15, MYH11, SLC35A2, RMND1, F3, PIGT, LEMD3, OR2H1,
OR6T1, COQ7, FOXRED1, TUBB3, KLHDC8A, PLXDC1, CYB5R5, NRBF2, IL22, GPCPD1, OR10H5, GRM6, CAVIN2, SMPD1, C2orf42, GP1BB, LDLR, GDI2, SOCS3, KCNN1, SALL2, FAM162A, TMEM242, SUSD1, PPP6R1,
TRIM77, NAF1, UBE2K, COL8A2, CALCA, OPA3, TATDN2, INSYN1, CFAP221, NDUFAF4, DUOX1, MICOS13, CYB561, PLA2G2E, IFNL2, DLX4, NME6, NDUFAF7, PITRM1, RBP4, GRXCR1, KCTD8, RC3H1, GFM2, KLHL38,
SERPINA6, DMXL2, TIMMDC1, BCL2L13, ECH1, DGUOK, MMGT1, DHRS7B, SGPL1, SPRY4, SPMIP8, EGFR, RHOH, PDS5A, HYI, ALG5, PXMP4, BMP10, TRIM6, SRRD, NPTX1, SREBF1, TAP2, GSDMD, SH3BGRL3,
HSPG2, MTCH2, SUFU, PTGER1, PABIR1, CPAP, COP1, ESD, YME1L1, FEV, TSPAN1, CAMK2N2, USF3, UBD, PXN, ROGDI, TMEM220, GLB1L, ABCA4, ZHX1, TENT5A, SACK1A, PPM1F, EML5, TMEM70,
GAREM1, CD1D, OR9Q2, KALRN, SH2D3A, HEPH, DPM2, MIPEP, CIRBP, LGI3, PIGC, SV2B, MRPL2, SKIC3, MRPS9, SCNN1B, DOK4, CEBPB, TMEM229B, PM20D1, NDUFV2, PNMA1, SERTAD4, PDZD4, NDUFA1,
CNEP1R1, NPC1, JAK1, SERPINA3, FOCAD, CHCHD10, POTED, FAM43B
